ZNF319 (zinc finger protein 319)
Homo sapiens, ChEA3 tissue library, urinary

Content: genes co-expressed with the factor in samples of this tissue

Co-expressed genes (300):
TMEM63B, CHMP4B, MMP15, TMEM184B, GIPC1, AGRN, ZDHHC5, RPS6KA4, P4HB, LSM14B, SLC35C1, SEC61A1, PIGT, RHBDF1, CHPF2, SLC2A6, TRAPPC14, MYH9, ABHD12, RELL2, CANT1, MBOAT7, NDST1, SLC35A2, CHPF,
TRPC4AP, MGAT4B, TOR4A, MOGS, LASP1, SLC39A7, OSBPL7, GRN, SHKBP1, FLII, SLC75A1, CORO1B, UNC93B1, GMIP, DPP3, SHISA4, SLC52A2, DHCR24, NIBAN2, CDR2L, PCNX3, ABHD16B, CHMP1A, FBXL6, SEC24C,
AC006987.6, SH3GL1, TBC1D2, WFS1, AL034550.1, USB1, GYS1, GIT1, MAN2B1, SH3BP5L, ACTN1, CH17-431G21.1, FPGS, RNPEPL1, MAPK11, TMEM214, CALR, BMP1, TPD52L2, SRC, BCL9L, DGCR2, RP11-1166P10.1, PPME1, WDR1,
EPHB2, SLC35B2, AP2A1, PIP5K1C, AP2M1, ZBTB42, CEP170B, NPTXR, DNAJC5, MAP7D1, PLCB3, KCNN4, CCDC9B, BBC3, GNB2, SEPTIN9, DGKQ, SUFU, SEZ6L2, EDEM2, PPP6R1, GNA12, CAPN1, GFUS, STXBP2,
NHLRC1, GJD3, TSSK6, MICAL2, KRT80, APMAP, PLBD2, ARRDC1, ABCD1, ADCK5, PDLIM1, COPG1, VPS37C, ELOVL1, STARD3, PHLDA3, TMEM54, RELA, GRIN2D, SHB, LOXL1, TRIM62, SLC10A3, FNDC11, WNT7B,
IFFO2, AMIGO2, CCND3, FAM219A, ROM1, STIM1, CFL1, MYO1C, ZNF668, SLC12A4, DAPK3, CGB7, SLC38A10, CAMK2N2, PI4K2A, LRP10, PML, GALNT2, RTN4R, CENPB, HNRNPUL2-BSCL2, CATSPER1, YKT6, GBF1, LSR,
LOXL2, TM9SF4, TMEM238, INF2, ARHGAP23, RAB35, RALY, TRAF7, PLXNB2, CTB-60B18.22, SLC9A1, HECTD3, PRICKLE3, TTYH3, CD82, PWWP2B, P4HA2, NBL1, SIRT6, USP35, RGS19, FIBCD1, RNF31, GPR137, SDF4,
PRSS36, ELFN2, MMP14, PLXNA1, TWF2, DAG1, NR1H2, ZDHHC7, LOC440461, SREBF2, ANKRD52, QSOX1, CNPY3, RNPEP, TSPO, COMT, ABCA7, ACTL10, CNOT12, CD151, NCOR2, CARD10, AJUBA, GPC1, MAN2B2,
VPS18, KCTD5, ARPC1B, KIFC2, DOK7, TMEM151A, ATF6B, EFHD2, RPN2, ENC1, SPINT2, ATG9A, ZFAND3, ATXN7L3, IKBKG, SLC38A12, LAMP1, MED15, BCL2L1, SNX8, BCAP31, LRP5, RAI1, TNIP1, BBLN,
DDA1, UCN2, RP11-163O19.8, ITGA3, LPCAT4, TFE3, LGALS3BP, KCTD17, IKBKGP1, ASCC2, CDKN1A, DOK1, SBNO2, TMEM185B, THEM6, RABGGTA, LAMA5, TLNRD1, TRAF4, TMED9, UPK3B, AGAP3, CYBA, NHSL3, KCNS3,
AP1S1, AC006987.4, FOXO6, TPRA1, KIF3C, ELF4, TM9SF1, SCRIB, LEMD2, TRIM16, ATOSB, C11orf24, SLC9A8, CAPG, NUDCD3, CHTF8, YIPF2, ZNF865, ADGRB2, SLC61A1, MARK2, GS1-393G12.13, ARFGAP1, HSD17B1P1, NR2F6,
PLEKHF1, PKM, CDK2AP2P2, RP11-989E6.13, HM13, PITPNM1, MICALL1, TUFT1, PLPPR2, EPHA2, TMEM250, SEMA7A, MRTFA, PHETA1, PEDS1-UBE2V1, CTD-2258A20.3, MTSS2, RIC8A, PXN, ACTN4, TAX1BP3, HGS, ZNF777, BAX, MYO1E
